# PMC5842026-mmc5.xlsx-HIC1 directTargets 48h-Gene Symbol HIC1

Organism: Homo sapiens
Source: Enrichr library Rummagene transcription factors
Set type: gene sets mined from supplementary tables of open-access papers
Resource: https://rummagene.com/

Genes (368):
ERCC6 SOAT2 HIPK2 CRYL1 RHOU FBXO48 P2RX5 APOBEC3H B3GALNT1 NFKBIZ SYTL3 GPR25 IDH2 INPP5D TRIB1 CSF2 NIBAN1 DAPP1 TGFBR3 FLOT1 DDHD2 CD109 RCN3 NRGN CTSB
SLC16A10 UBE2E3 IGF2BP3 KIAA1671 HSPB1 LAIR2 FAM184A BCL11B SMG6 CHST2 COL27A1 KAT2B SOCS2 GRAMD1B APOL4 LEPROT PTGER2 FAM174B TOX2 MAP3K1 KIF7 CRAT ABCA2 CHCHD10 TCEA2
LFNG ANP32CP APOBR APOBEC3D QSOX1 FOSL1 HELZ2 CCR2 FLVCR2 TNFSF8 GBE1 APOBEC3F EPDR1 CXCR3 ITGAM MFNG CPT1A DUSP2 NOTCH2 F5 SEC14L1 GNB1L TNFSF10 SMAD3 GRAMD4
EGR2 CDKN2C ZNF438 APOBEC3B TNIP3 ANKRD55 MCOLN2 PPP1R3F EHD3 CPXM1 SNX33 SYNJ2 GPR183 APOBEC3G KSR1 PTP4A3 COL6A2 TREML2 ID2 VAMP1 PLAC8 CSGALNACT1 STN1 BCL3 SYTL2
GNG4 KIF21B PHF11 RRP12 FAM3C SLAMF7 FYB1 GNG2 SVIL TXK EBI3 C1QTNF6 SOCS3 GNA15 PTGER4 PTPN14 MYCBP2 PTGFRN GALNT3 MT1X WBP1L TNFRSF8 CTHRC1 TNFSF11 TMEM71
GRAP2 SCARB2 MRC2 OASL APOL2 TMEM200A PARP4 RAB38 SPRY1 DRAP1 POLI NAB1 CYP2R1 HASPIN LDLRAD4 CBLB GPR87 LAMP3 HPGD IRF8 LAT B4GALNT4 RASAL1 SIPA1L3 TBKBP1
ATXN1 RNF166 STK39 CXCL13 MEF2D KCNK5 FBXW11 HRH2 PLEKHA2 DSTYK DUSP16 MYOF UBASH3A BTD NEBL GLIPR2 MYO1E FSCN1 FADS1 MICAL1 PRKCB ATF3 APOD CORO2A SLC16A5
IQGAP2 FCHSD2 LRIG1 CTLA4 PDK3 SCAMP5 SH2B3 PEMT CYP1A1 FOXP3 TGFBR2 CD84 SPSB1 POU2F2 TNS3 CD80 SMOX SEC31B FIGNL1 ZFP36 ZP3 SNX9 ASRGL1 SOCS1 CSF2RB
CDK5R1 LRCH4 PDGFA HSD17B8 SCARB1 NIBAN2 PDLIM1 PPP1R2P1 PPP1R2 APOL3 MAF ZNF775 UCP3 PARVG RORC PRAG1 GPR171 DENND3 PTK2 SRGN PLXNA1 BIRC3 IL4I1 ANP32A THBS1
PREX1 SPTBN5 GALNT10 MT2A AGO2 NCF4 FGGY ABCC1 PBX4 IFIT3 IL1RN ANXA2R COL5A2 ECHDC3 GAL3ST4 GMPR FAM107B PDXK PRF1 SLC25A44 PDCD1 RMI2 G0S2 N4BP2L1 RFFL
ELMO1 PPP1R2B RASGRP1 CAPN2 HVCN1 ETV4 RASGRP2 PMPCA CST7 INAVA TRADD WSB1 IL16 CEMIP2 DAPK1 DPP4 CISH HK2 CIITA ZNF367 CES4A F11R TAGAP SYTL1 N4BP3
CCR5 AHCYL2 DLG4 MEOX1 TRANK1 TESC SNX20 PLP2 FRAT1 CAPG FOSL2 CBS CPNE2 PLAT KRT79 PIM1 ROR1 IL23R FRMD4B MARCKS NRP2 GALM PSME1 PTGIR ZDHHC23
PALD1 IL10RA RIMS3 MTSS1 BCOR CSGALNACT2 MPZL3 CHST7 KIF26B IL12RB2 CD9 CREM CXXC5 DUSP4 PLS3 TMCC2 IRF4 ZC3H12C CHD7 JAG2 SOX4 PATL2 LAIR1 CLIC4 TNFRSF11A
TNFRSF4 GNAI1 SAMD4A SCD ATG16L2 NIPAL4 DBN1 DUSP22 SFMBT2 ADAM19 LTBP3 LIPA ZBTB26 CD70 TMPRSS6 REC8 SLA IFI44L NCOA7 TEP1 RAB31 PLIN2 TNFSF4 APOL1 COL6A3
SHC4 GSDME CAVIN3 OSM CYP1B1 TJP2 TRIB2 RAB37 FASLG KIT GDF10 SBK1 SNN CCL20 CXCR6 NFATC1 S100A6 ITGAE

Study: PMC5842026
